Organism: Mus musculus
Source: TFLink, small- and large-scale evidence

Targets (3017):
Trip4, Zcchc3, H2ac23, Tctn1, Ccdc177, Schip1, Nphp4, Zcchc9, Lars2, Kdm8, Myt1l, Spg7, Pxn, Rusf1, Kcnc2, Ppp2r5c, Ulk4, Lag3, Dnajc21, Cflar, Hpse, Baiap2l1, Odr4, Entrep1, Cyb5rl,
Cep57, Tmem94, Fggy, Diaph1, Slc24a4, Prmt8, Ift122, Zfp747l1, 8030474K03Rik, Fxn, Anp32a, Kiaa0895, Prxl2a, Cul7, Katnb1, Gm973, Cxcr4, Ccna1, Kansl3, Radil, Git1, Slc27a1, Zfp90, Slc66a1, Ttc34,
Atxn7l3, Dusp9, Cnksr1, Dkkl1, Syngr2, Sike1, Ankrd33b, Gtf2i, Kif3c, Itpka, Nckipsd, Ramac, Pik3r3, Copb1, Lrmda, Ccdc33, Tmem53, Prkg2, Cep55, Rnpc3, Recql5, Deaf1, Fbxl3, Atg13, Rab11fip3,
Fam161a, Tdp1, Tecr, Phospho2, Hltf, Med12, Ptms, Tomm5, Mpnd, Hoxa10, Fbxo22, Erln, Ube3b, Tbc1d24, Ccng1, Dnajc17, Cebpg, Smndc1, Srsf6, Gramd1a, Lactb, Fam53a, Nfix, Shc4, Lmod3,
B4galnt4, Smarcc1, Slf2, Igsf11, Selenon, Dab1, Cds2, Cyfip1, Tlcd2, Gins2, Bcar1, Psd, Zfp536, Med28, Trnau1ap, Cdk5rap2, Defb1, Arhgap29, Fam110d, Fnbp4, Tor1a, Fyttd1, Gatad2a, S100a10, Ugdh,
Exph5, Dpm1, Atad2b, Kat6b, Gpn2, Ints3, Riox2, Tmem41b, Satb2, Tspan4, Dusp7, Pcbp4, Fam234a, Plp2, Zfp213, Poli, Fcf1, Tbl3, Eps8l2, Zfp141, Mesd, Chd9, Npepps, Myo19, Drosha,
Lrrc8b, Mical2, Cpeb3, Prkg1, Tipin, Specc1, Cdc14a, Pnrc1, Csrnp2, Bpifb5, Tjp3, Fndc3a, Fuca2, Ibtk, Eps15, Plcl1, Pde8a, Ecd, L3hypdh, Aen, Cox5b, Acaa1a, Jtb, Nutf2, Fetub,
Dhx35, Shank3, Tpm2, Lpl, Jmy, Atp6v0a2, Utp4, Zfp947, Slc26a11, Jkamp, Isoc1, Mfap1b, Camk1, Mmaa, Cldnd1, Abcg2, Slc25a28, Sephs2, Fbxl2, Cln8, Ankrd28, Lemd3, Traf2, Gadd45a, Rab13,
Cacna1b, Qars1, Scp2, Eif2s1, Scrt1, Txndc16, Tsc22d1, Ampd3, Slc25a21, Rap1gds1, Idh2, Zfp148, Ppp1cb, Hspa5, Spata13, Sptlc2, Rnf169, Sgf29, Slc75a1, Dmtn, Zfp703, Drap1, Zfp266, Hmox1, Dguok,
Csnk1g3, Adamts19, Zfp40, Lfng, Arl4d, Or8u8, Cks1b, Ctdsp2, Dsc2, Zfp607b, Acvr1, Zscan10, Arpc2, Slc2a6, 6820408C15Rik, Hps5, Cnot10, Mgat1, Ntng2, Grhl1, Cenpc1, Pitx2, Slc4a4, Pcmtd1, Ccdc117,
Grb14, Skil, Nme1, Gm7008, Nrxn3, Pdzd11, Naa80, Cdc42se2, Vps35l, Zfpm1, Fam110a, Haao, Dtx1, Atp6v1d, Poc5, Wbp1l, Ccdc30, Gde1, Trim72, Ak4, Cyth2, Zap70, Acaca, Tcf7l2, Zfp512,
Grin3b, Lrrc2, Tmtc1, Ranbp3l, Nr1h3, Ostm1, Ypel3, Dbi, Ablim2, Bola3, Patz1, Fbxl12, Add3, Nedd9, Tdh, Fbxw17, Wdcp, Anxa8, Bend3, Gjb3, C130050O18Rik, Eny2, Mtcl3, Fanca, Nnmt,
Kdm5a, Wrnip1, Ccng2, Spef2, Shkbp1, Kdm5c, Gcdh, Wfs1, Tspan13, Gm5148, Qrich2, Scamp3, B230217C12Rik, Fignl1, Smdt1, Ang2, Mt2, Axin2, Dnajc27, Rabep2, Cd63, Hoxd9, Lrrc8a, Gm9776, Mroh7,
Dip2a, Kcnt2, Pi4ka, Apex1, Naa50, Rgs9, Anxa3, Fxyd4, Pm20d1, Ptges, Pax8, Psma7, Rbmxl2, Inpp5d, Fxyd5, Zdhhc6, Samd9l, Angptl2, Cerkl, Uqcrh, Gas1, Sh3d19, Ca9, Efcab10, Nkd2,
Hadha, Lrrc45, Dll4, Tbx15, Dnajc8, Pdlim5, Serpine3, Rsph1, Gata3un, Actg1, Dus2, Fkbp1a, Cep95, Sumo2, Cyth1, Rflnb, Mro, Wdr76, Eya4, Nsg2, Nr2f1, Pnkd, Pla2g2c, Zpbp2, Med22,
Tspan14, Acrbp, Ahcyl1, Ppfia3, Cldn9, Efcab14, Slc4a3, Suds3, Taf15, Foxm1, Itgav, Gnas, Pcolce, Lrrc8d, Ralb, Zfp62, Glrx3, Apbb1, Tns1, Lrfn2, Dlgap4, Pih1d1, Ckap2, Xpnpep2, Me2,
Faf1, Anks3, Nrarp, S1pr2, Cdkn2aip, Gmfb, Osgep, Cdnf, Catsperg1, Cln5, Gatad2b, P4ha2, Dek, Slc39a3, Ccnl2, Snx18, Gtf2h1, Cdc14b, Cox20, Prepl, Hspa14, Slco4a1, Rnase4, Polr3g, Dicer1,
Atosb, Cep104, Fam168a, Pars2, Tmem161b, Wdr7, Nr2f6, Kxd1, Wwtr1, Dnajc22, Usp2, Vps41, Mideas, Ric3, R3hdm2, Retreg1, Aasdhppt, Fam219b, Ap3m2, Adam5, Tmprss5, Mon2, Actl7a, Sfxn4, Prss8,
Dram2, Sfn, Trim13, Slc15a4, Slc49a3, Ing3, Zfp219, Scarb1, Pgpep1l, Prss27, Cox14, Mafg, Serpine1, Mdm2, Igf2bp1, Wls, Epb41l4a, Tcaf2, Kmt5c, Kcnn1, Rab11fip4, Fbxo17, Mrpl58, Rita1, Mocs3,
Uggt2, Zfp607a, Sugt1, Cenatac, Armc9, Mrto4, Spsb3, Ppib, Fmn1, Vdr, Nos1, Lrch1, Lhx9, Lrsam1, Hacl1, Adora2b, Zfp954, Sowahb, Gm6658, Hcrtr2, E230025N22Rik, Gpld1, Sall3, Macf1, Zfp157,
Serpini1, Micos13, Slc25a5, Crybg2, Wsb2, Bcl2l2, Sesn1, Ap1g2, Nsun6, Tal1, Gm21992, Plcb3, Dock8, Usp36, Ngf, Nup35, Msln, Nlrp6, Bivm, Cenpu, Flrt3, Dnai3, Prrt1b, Or8g55, Xpo6,
Rpl21, Hook3, Cd68, Dhx32, C2cd4c, Slc25a40, Coxfa4l2, Mtg1, Pkp3, B3galt5, Lemd1, Gata3os, Ak1, Zbtb7b, Dnmt3l, Dnajb1, Wfdc2, Stra8, Avpr1a, Gsta2, Sp4, Meig1, Gpr146, Med8, Amhr2,
Ranbp17, Klhl25, Caprin2, Wdr62, Nudt7, Pask, Stxbp4, Plaat3, Tmem117, Rab17, Cnih3, Atg5, Cyp4f17, Fblim1, Hivep1, Nfib, Bfar, Cbx8, Exoc2, Scand1, Ctdp1, Ca14, Fxyd3, Rbm14, Adprs,
Appbp2, Ccnyl1, Stat3, Sema5b, Zfp27, Sgtb, Sdc4, Mief2, Gfpt1, Abcg4, Tmem184c, Abcc4, Capn5, Hdgf, Ldlr, Rsu1, Pcdh15, Prune1, Id3, Cacng5, Rdh10, Trpm4, Ccdc87, Tpd52, Trmt9b,
Tmem125, Ercc5, Ttc21b, Slc37a2, Rabgap1l, Acsl6, Lamtor2, Lztr1, Mcm4, Pdia4, Hps6, Nfatc2ip, Ppp6r1, Cavin1, Rab40b, Pax2, Nras, Oma1, Evl, H2ac4, Wwp2, Polr2l, Cdc42ep4, Haus8, Tff2,
Zfp438, Moap1, Trim3, Tmf1, Peg3, Ppm1k, Mrpl33, Ctnnal1, Cdc42ep1, Ankrd13c, Tbc1d2, Snrpb2, Gmps, Rcc1l, Timm50, Btbd2, Slc9a8, Sstr2, Hmcn2, H2ac20, Ell3, Polr3gl, Maged2, Rap2a, Apc,
Plekha7, Tbx20, Degs2, Thumpd2, Prdx3, Adam15, Tulp2, Ccdc110, Tmem47, Nt5dc1, Paxbp1, Nfatc2, Lamtor5, Tex2, Chst13, Nova1, Nrros, Sh3tc2, Atp10d, Shisa4, Cd55, Pdik1l, Eef2kmt, Pacc1, Mbd3,
Arhgap42, Hbegf, Mxd4, Ccnf, Pank1, Slc35h1, Arid3a, Stard5, Pcif1, Rpia, Rdh5, C1rl, Pnldc1, Azin1, Rhbdl1, Psmd9, Nav1, Tmem50b, Atp1b3, Skida1, Lrrc36, Stk39, Ttc32, Ctnna1, Stard6,
Akap7, Rps11, Mms22l, Zfp65, Nxf1, Rbks, Klhl4, Fam117b, Mpv17l, Tfdp1, Depdc7, Cic, Rab6a, Ap1g1, Trmt1, Cnot11, Bcorl1, Capn15, B3gnt7, Psap, Ntmt2, Dap3, Srp19, Armh1, Tcte2,
H2ac13, Sema4b, Scyl3, Ciao2a, Arhgap17, Myo9b, Ccdc17, Usp20, Rasal2, Zfp467, Hacd4, Plekhb1, Cabin1, Llgl1, Slc43a1, Cadm2, Isoc2b, Capn1, Mdk, Tmem40, Mrps24, Btg3, Btbd19, Cfap97, Rmnd5b,
Ube2m, Plec, Gdpd3, St3gal3, Pnma8b, Krcc1, Dner, Kif21a, Sox12, Endod1, Cep290, Hecw2, Serinc1, Mterf3, Arrdc1, Yaf2, Med16, Nln, Cass4, Zmynd11, Sema6b, Sptan1, Anln, Nadk2, Srsf2,
Mllt10, Aurkb, Slc2a3, 2610021A01Rik, Serf2, Msantd2, Obsl1, Plcb1, Hebp1, Bmf, Slc45a3, Slc38a1, Cryaa, Mylk, Ccdc12, Foxj2, Acp5, Ttll13, Tmem243, Hoxd1, Bambi, Spats1, Arid3c, Trmt13, Kansl1,
Ccdc71, Ubap2l, Epb41l1, Rnf4, Nkiras1, Plxna2, Xxylt1, Anxa2, Npffr2, D630045J12Rik, Ddx42, Actn4, Gm19426, Apba2, Morc3, Shroom3, Nol4l, Cox5b-ps, Ift25, Mbd4, Emb, Psmd12, Wwp1, Zmynd19, Trpc1,
Clip1, Slc44a2, Rigi, Hdac6, Bsn, Gtf2e1, Lmf2, Arl5b, Zfp661, Nbeal1, Crybb3, Cdc42ep5, Lbr, Cklf, Rnf220, Slc18b1, Ppa2, Vipas39, Ccdc63, Irx4, Nlrp4f, Rhoh, Pdgfc, Lhx4, Myo1g,
Sppl3, Tspan32, Ubr1, Gstz1, Rbms3, Fbxl16, Gm20431, Fbxl14, Usp38, Mtif2, Ppp1r7, Strada, Rnf146, Hes3, Rab34, Xpnpep1, Acsbg1, Slc1a1, Ect2l, Fzd3, Arsg, Ctdspl2, Fcho2, Pfkfb3, Myo15b,
Ahctf1, Stub1, Slc12a4, Nudt16, Cdrt4, Slc16a5, Cacna2d2, Gpr68, Arhgap21, Zmym2, Arhgap1, Tbrg1, Nub1, Matn4, Wwc2, Ryr2, Lrrc24, Tada2a, Cers4, Lhb, Hand1, Sgo2, Ddx49, Mapk9, Tbc1d7,
Tsga10, Zdhhc2, Ing2, Tfe3, Rbpjl, Lipe, Jmjd1c, Ncor2, Lpar2, Cimap2, Gstm6, Cep131, Far1, Chst3, Pfas, Rrp8, Zswim3, Dkk3, D3Ertd751e, Mrm2, Cpeb1, Mrpl12, Mcm2, Ggnbp1, Smpd2,
Ptpn20, Rreb1, Stim1, Tmbim1, Dgat2, Tceanc, Tmem154, Hexa, Gtf2a1, Nubp1, Nmt2, Ube4b, H2-T13, Fubp1, Etv4, Dctn4, Cluh, Rdm1, Alkbh1, Scamp4, Cxcl17, Dcaf7, Celsr3, Emid1, Adipoq,
Mybl2, Sap30bp, Zfp655, Trpv4, Rpl18, Ccdc47, Atp2b4, Sorbs3, Chmp4b, Klhl20, Fa2h, Ptpn4, Eeig1, Msl3l2, Rnf31, Chl1, Cep250, Slc35a3, Ltbp4, Shf, Pheta2, Htr2c, Uba2, Mnt, Nmral1,
Atp5f1b, Klf3, Plekhh1, Folr1, Aars1, Sh2d3c, Dnpep, Cald1, Son, Plppr1, Aggf1, Jarid2, Oxt, Phf8, Spata3, Cpsf4l, Tpd52l1, Sema6d, Mrs2, Tpx2, Nsmce4a, Atp6v0d2, Phkg1, Dbnl, Kdm1b,
Exoc8, Tef, Slc16a14, Yars2, Lgals3, Sgcb, Pabpc6, Brat1, Clta, Lad1, Ccdc83, 2810021J22Rik, Heatr5b, Slc19a1, Cab39l, Cd164l2, Spr, Polr1e, Cpap, Tuft1, Parp4, Cyp2u1, Grb7, Tmc6, Ccdc9,
Dffb, Tigd3, Cdk20, Dcaf4, Wrap73, Snx8, Slc20a1, Mthfsd, Abhd17a, Gfus, Ip6k2, Spmip8, Mlph, Cdk19, Cep19, Tmpo, Myt1, Daam1, Rnf157, Plekhm3, Ube2d3, Lrrc4, Nfasc, Thop1, Ctcf,
Tssc4, Podnl1, Gm9925, Rnf170, Hook2, Krabd3, Spry2, Arhgef39, Gfra4, Pigyl, Lim2, Slc25a39, Slc39a4, Igsf3, Zxdc, Fhad1, Sulf1, Npr1, Lrrn4, Fam90a1b, Nynrin, Rrn3, Cnot4, Zfp408, Gabrp,
Sgcd, Klc2, Slc39a14, Mmgt1, Dnajb8, Megf11, Tuba1c, Atf7ip2, Cdc20, Pttg1, Birc2, Krt222, Tubg1, Snapin, Kcnb1, Hnrnpdl, Mob3c, Wnt11, Oxsr1, Hhatl, Cetn2, Reep5, Lgr4, Dcp1b, Tm7sf2,
Nlrp10, Pla2g5, Ccdc160, Kcne1, Mcph1, Zbtb48, Ywhag, Chic2, Nlrp4a, Krt23, Pdk1, Slc13a2, Ptdss1, Egr4, Gabrb2, Vps72, Aldh2, Troap, Aasdh, Sgsm3, Peli1, Vamp2, Tenm4, Prag1, Dcp1a,
Cdkl3, Asphd2, Nudt1, Fgg, Actr1b, Bloc1s1, Herpud2, Dusp10, She, Fsip1, Tmub1, Lrrk2, Nphp1, Zfp708, Unc93b1, Tcea1, Ccdc148, Atp1b1, Cep128, Lzts2, Atp5pf, Gem, Glra1, Lhx3, Rad54l2,
Cfap97d2, Atf1, Fam89b, Cfap298, Atp5f1c, Cdr2l, Angpt2, Usp8, Cfap20, Serpinb1a, Acad12, Mindy1, Herc3, Pym1, Brpf1, Fry, Capzb, Atraid, Orai1, Tmem258, Pdk3, Dlc1, Serpina3i, Cdk5rap3, Sfi1,
Rsrp1, Get4, Atp1a1, Deup1, Rnf11, Nmbr, Tmem37, Zscan25, Zfp810, Use1, Kat8, Iah1, Anapc7, Paxip1, Tln1, Rab1a, Tmem80, Gabpb2, H3c2, Emc4, Ep400, Cmtm7, Rev1, Ubr4, 4930523C07Rik,
Foxp2, Lrrc61, Tlk2, Amer3, Ccnc, Slc38a9, Nsun7, Limk2, Cers5, Slc25a12, Acly, Psme3ip1, Mrpl15, Spag6, Rb1cc1, Cops7a, Pde7b, Chrnb2, Dhcr7, Slc25a27, Ankrd65, Brd1, Cbx5, Kalrn, Tnpo1,
Vps13d, Rhobtb3, Thbs3, Kctd10, Smad7, Slc25a16, Dmac1, Nectin4, Ldb1, Pkp2, Hspb8, Polr3d, Lrp12, Atf3, Tmem39a, Ubl5, Psme2, Eloc, Smpd1, Pipox, Zfp110, Fahd2a, Plekha4, Myd88, Mettl15,
Myo6, Chmp6, Coro2b, Ly6k, Cntn4, Lrp3, Dpysl5, Mid1, Cep41, Slc16a9, Cant1, Nfyc, Zfp972, Cul4a, Pcdhga8, Magi2, Rps6ka1, Aamp, Il17rd, Cobl, Prrc2b, Tex261, Fstl5, Tmem106a, Bub3,
Smpdl3b, Thap4, Pth1r, Ccna2, Pwp2, Stip1, Tfeb, Entrep3, Klf13, Aspm, Ccdc66, Gabra1, Axdnd1, Rcan3, Eif2d, Evi5, 1810062G17Rik, Nhej1, Snupn, Nfic, Tomm7, Yipf3, Catip, Stam2, Unc119,
Ints11, Dad1, Srxn1, Pigw, Taf4, Cdh10, Auh, Pcdhga4, Msh4, Dnaja2, Zfp946, Adgrg1, Prkab1, Zfand5, Slc25a36, Rac1, Btd, Fank1, Rpl15, Mgst3, Serpinb6c, Rab5c, Pld1, Mael, Ccdc50,
Eef2k, Ssh1, Gnal, Hnrnpr, Higd1b, Prokr2, Aldoa, Pdcd10, Gxylt1, Igfbp2, Entr1, Bcat2, Pros1, Gm20422, Vmp1, Galnt13, Hilpda, Krtdap, Spin4, Ldlrad3, Gata3, Slc30a10, Lif, Sfr1, Tial1,
Map3k5, Mosmo, Pdss1, Pusl1, Ccne2, Dusp5, Adam11, Wdr82, Ddc, Arpc1a, Jcad, Arhgap9, Iffo1, Cyp2t4, Rgs20, Dnajb2, Maco1, Oas2, Mrps6, Dph3, Has3, Idh3a, Ptger3, Dnm1l, St8sia1,
Dnaaf6, Shisa2, Epha2, Snx17, Sbk2, Cstf2, Cope, Top1, Slirp, Gm49948, Cdan1, Skic8, Socs3, Fkbp8, Siah1b, Gsta4, Laptm4b, Aph1b, H2bc7, Myh14, Slc4a9, AU040320, Vgf, Adpgk, Htr1b,
Cyp4f13, Gm20708, Cdc16, Coq10a, Tmie, Sirt3, Fam227a, Rcbtb1, Ttc39c, Rpl7a, Srl, Rcl1, Dnai1, Tmeff2, Dcaf11, Cops8, Dbp, Csnk1e, Rab11a, Usp46, Pals2, Pprc1, Ephb2, Tek, Itsn1,
Trappc2b, Mtx1, Nxnl1, Slc16a3, Adgre5, Vta1, Tmed9, Mmd2, Dnajc10, Odf2, Pradc1, Emc10, Dnah1, Cbr4, Rybp, Gpt2, Nlrp14, Higd1a, Hmgb2, BC034090, Mex3a, Map7d1, Lonrf1, Myo5a, Mef2a,
Ss18l1, Gapdh, Taf3, Mthfd1, Guf1, Napepld, Spag8, Sccpdh, Atg4b, Strip1, Spred3, Brd3, Gtf3c5, Tox3, Nfx1, Tmem120a, Ntmt1, Leng8, Plekhf2, Srrm3, Enoph1, Slc4a8, Nup54, Usp42, Vgll3,
Crtc2, Ckmt1, Als2cl, Mmut, Speg, Rtkn, Mon1a, Fcgrt, Wnt10a, Szt2, Hip1, Zfp668, Prdm1, Cpsf6, Ehd3, Nsdhl, Cnot12, Por, Cfap119, Ralbp1, Adam17, Icmt, Ccdc3, Usf3, Gramd1b,
Iars1, Cpz, Ptprd, Dctn1, Gamt, Slc7a1, Chadl, Tanc1, Ghdc, Myo1e, Pax6, Mov10, Ankrd27, Tnk1, Rbpj, Gabarapl1, Gpsm1, Rabl3, Pgrmc1, Repin1, Dnajc16, Psmc3, Trim59, Mageb16, Pycard,
Syt2, Rif1, Sycp2l, Cebpzos, Aktip, 4930519P11Rik, Apoo, H2ac7, Pctp, Pgap3, Ext1, Phactr4, Syde2, Zcwpw1, Cryba2, Thoc2l, Rab25, Drc7, Zfp820, Cuta, Sgsh, Snx15, Slco4c1, Mcemp1, Rad52,
Nr1d2, Gba1, Yipf6, Nagk, Bche, Mrpl50, Chid1, Slc8b1, Fos, Gnb2, Cfap58, Psmd13, Rrp15, Zfp185, Cast, Aars2, Fbxo27, Gpat2, Mepce, Kif20b, Cfap20dc, Gm20390, Arhgap12, Upk2, Guk1,
Clec2d, Il33, Mtch2, Mymx, Arhgef16, Tab3, Traf4, Mib2, Dclk2, Eif2ak2, Eif1a, Dph6, Otx1, Hmga1, Zfp646, Hap1, Ifitm3, Mynn, Tmc8, Nckap5l, Ahdc1, Slc29a1, Nacc2, Sema6c, Igfbp5,
Alpk3, Kctd18, Zfp386, Flcn, Snx25, Sprtn, E2f1, Rnf44, Eml2, Crot, Dimt1, Cd9, Bin3, Tbc1d10a, Sh3gl1, B3gnt8, Rcor2, Gprc5a, Adgrv1, Bclaf3, As3mt, Siae, Foxp1, Fan1, Ggta1,
Spef1, Uevld, Rnf185, Adamts17, Afap1l1, Smc6, Slc25a10, Mrpl27, Rab15, 2210418O10Rik, Rnf13, Arap1, Tmem82, Setd5, Cby1, Tmem79, Stau1, Mme, Erp44, Pcdh19, Slc25a30, Rrm1, Nsrp1, Rfx7, Rnf187,
Cox6b2, Adprhl1, Elp6, Ywhae, Gabpb1, Tmem219, Cttnbp2, Pcmt1, Cpne2, Dusp6, Zfp60, Slc27a3, Dnajc1, Pdcl2, Lnpep, Acot7, Pygo2, Rab5a, Mcc, Pop7, Gm4792, Arl4c, Pon1, Map3k9, Scarf1,
Tpm1, Eif4ebp3, AY074887, Dnai4, Lnpk, Fzd4, Pabpc1, Fbxl18, Fam149b, Hagh, Rara, Bin1, Phyhd1, Praf2, B4galt1, Polr2h, Eef1akmt3, Stk10, Appl2, Vrtn, Sphk2, Gpr160, Map2k2, Sec24b, Mbp,
Rptor, Crabp1, Vangl1, Dnaja1, Eras, Pawr, Hspa8, Dnajc11, Mrrf, Rab3a, Xrcc5, Cracr2a, Tent4b, Tor2a, Slc26a6, Cdk18, Mtmr12, Uqcrq, Amdhd1, Traf3ip3, Zfp532, Ank1, Tspan11, Cmklr2, Zbtb25,
Pald1, Bcar3, Artn, Lamb2, Stoml2, Tmem229a, Ston1, Phactr2, Pcid2, Jmjd8, Pknox1, Mageb3, Zrsr2, Adcy6, Zfp513, Gm20521, Ecm1, Zfp398, Irf9, Spa17, Ankrd13a, Man2c1, Bola1, Ccdc14, Ramp3,
Dipk1b, Cdc37, Efna1, Whrn, Aplnr, Prr14, Tmem63a, Ilk, Mif, Nav2, Sclt1, Atp13a2, Eif1, Inava, Mta2, Csnk1a1, Elf3, Hmgn5, Zfp28, Myl4, 3110001I22Rik, Fam25a, Tmem203, Wdr75, Sec11a,
Tbc1d14, Atp12a, Chuk, Ccr9, Ccnt2, Nipal3, Socs1, Kcnk10, Mpzl1, Il34, Armc8, Shc1, Emc1, Kdm6b, Draxin, Esrra, Nlgn2, Scn1a, Gtpbp8, Gtf2ird1, Pdxk, Bcl2l11, Ebag9, Mark2, Rnf10,
Tex10, Rln1, Cdpf1, Ptp4a1, Inpp5j, Cst3, Zfp184, Flvcr2, B3gat3, Slc16a6, Abhd10, Map4, Cldn4, Vps4a, Elovl6, H3c1, H2bc22, Ccn2, Col25a1, Mdm4, Efcab12, Kctd19, Sh2d4b, Harbi1, Mad2l1bp,
Arih2, Trp53inp2, Myo5b, Mbnl1, C8b, Bak1, Rnf103, Adap1, Tbl1xr1, Actl6a, Lrrc49, Abcf2, Nubp2, S100a6, C1galt1c1, Usb1, Dnttip2, Lpin3, Kank1, Chpt1, Kctd21, Zswim7, Pmpca, Sdccag8, Col9a2,
Gart, Wif1, Cripto, Ppp1r3c, Pdcl3, Ntn3, Gcn1, Phf13, Vsx1, Etnk1, Dhx30, Nf2, Oga, Ppp1r14d, Cyp39a1, Svil, Alkbh4, Dleu7, Acer2, Tdrd3, Fam81a, Ndufaf3, Rbm4, Fam13b, Mtss2,
Mfsd11, Dnah14, Ncoa2, Arhgap45, Cdkn1b, Igsf21, Inpp4a, Grn, Usp22, Dlst, Rab21, Tcf4, Cr2, Sned1, Ywhaq, Gtse1, Flvcr1, Sos1, Shisa7, Cyp2d22, Adgrb3, Tpm3, Mapkap1, Pdzk1, Pip4k2c,
Fkbp11, Ublcp1, Gmfg, Eme1, Smtnl2, Rbpms, Scn9a, Tnrc18, Kin, Ino80d, Jakmip1, Itgal, Mvb12b, Fgfr2, Plekha5, Irx2, Setx, Cd59a, Zfp608, Mrpl48, Acadm, Cept1, Tac1, Polr1c, Kif18b,
Pakap, Btaf1, Spin1, Nectin2, Mbnl2, Gjb6, Stpg1, Mavs, Tspan6, Rbm47, Nrbf2, Fastk, Mon1b, Aldh1l2, Ptpa, Pttg1ip, Serping1, Itga5, Hint3, Cpt1a, Zbtb38, Wdfy3, D130052B06Rik, Comp, Slc16a10,
Ccdc61, Rai14, Lasp1, Stx7, Zswim1, Lpar6, Cit, Npas2, Ctbp1, Dsel, Dip2b, Prkch, Anapc10, 1700013G24Rik, Chek1, Ubash3b, Tmco4, Cct7, Klhdc8b, Sugct, Ipmk, Gca, Ikzf5, Zbtb35, Ptpn3,
Ost4, Bag3, Wipf2, Mfsd1, Camk2g, Osbpl1a, Atg16l1, Alg13, Notum, Igf2bp2, Gls, Unc5c, Lmna, Ms4a18, Lpar1, Dstyk, Abcb6, Kctd15, Spint1, Osbpl10, Cobll1, Uqcr11, Trim41, Mcf2, Bend5,
Plekha1, Mier1, Galnt2, Cd320, Habp4, Ldlrap1, Clpb, Cyp2s1, Doc2b, Zbbx, Arfgap2, Tob2, Arl6, Camkv, Hif3a, Spc25, Mfap1a, Selenoh, Ubxn1, Acp2, Dynlrb2, Vps51, Zfp788, Lsm14b, Klk1,
Zfp84, Lcorl, Amotl2, Srebf1, Hoxd8, Fig4, Bcl3, Serpinb9, Lctl, Rps23rg1, Polr1f, Mapk4, Pip4p2, Ephb3, Camkmt, Cc2d1b, Ppp6r3, Itm2b, Nqo2, Bri3bp, Dsn1, Casc3, Wbp11, Gsc, Guca2a,
Bmp2, Aig1, Trim36, Leprot, Syt7, Smarcd3, Neto1, Acot8, Hspbap1, Gpr12, Cfap299, Rps16, Zfp866, Oxgr1, Tbccd1, Septin2, Pgm2, Nfu1, Madd, Adhfe1, Fsbp, Lrrn4cl, Amt, Tmem176b, Emd,
Phf24, Nphs1, Coro7, Garnl3, Bcr, Ap3b1, Atp5f1e, Fn3krp, Cbfb, Hhex, Dnajb6, Mapre3, Vstm5, Cdh1, Afmid, Tmtc3, Smtn, Rbbp7, Ica1, Pik3r2, Ncapd2, Stk35, Mphosph8, Slc46a1, Prkcd,
H2ac8, A4galt, Bcl2l1, Mycbp2, Ivns1abp, Impa2, Tmem141, Them4, Eef1akmt1, Dnajb13, Zfp444, Csrp2, Gja1, Myb, Cyb561d1, Pdzk1ip1, Ndufs8, Reep4, Fra10ac1, Pcdhga6, Top3b, Tmcc2, Igsf5, Naaa, Rffl,
Naa40, Afdn, Ift27, Hist1h2ap, Ppp2ca, Oasl1, Cdhr1, Pus7, Mllt6, H2ac6, Pbx4, Smim1, Atp6v0d1, Pigl, Rps20, Kat2a, Tle3, Zfp771, Dap, Cabp1, Cacna1a, Islr2, Mpp3, Mmp11, Dzip1,
Ppp2r1a, Dnai2, Chd5, Arhgef18, Tmem38a, Ankrd45, Orc2, Smad2, Prkrip1, Fam76b, Neil2, Pnpla2, Spmap2, Hspb1, Fzd6, Rtn1, Tjp2, Mpg, Peds1, Trim47, Flrt2, Fanci, Irf8, Sh3bp5l, Zc4h2,
Ppp2r2a, Ccdc40, Xpnpep3, Ubxn10, Cenpx, Cipc, Spata25, Anp32e, Batf3, Mplkip, Lrrc74b, Slc22a5, Kif26a, Ogdh, Klf8, Calhm5, Cracd, Sart1, Trip13, Hs2st1, Glrx5, Sat2, Trim6, Lrrc42, Rbbp9,
B4galt5, Spaca6, Mapk6, Mapda, Fam221b, Arl15, B3gnt5, B4galt3, Sytl2, Invs, Tmem8b, H2ac11, Dll1, Dynlt4, N4bp2, Mrpl18, Ak9, Ppwd1, Limk1, Wdr38, Zbtb2, Mpv17l2, Sertad3, Kmt2b, Asrgl1,
Sec31b, Rbm34, Fam53b, Adnp, Mrpl17, Srrm2, Arpc1b, Cdk12, Traf1, Polr1b, Msmo1, Prdx1, Rnaseh2b, Amdhd2, Hsp90ab1, Nap1l5, Zfp503, Selenok, Gpx1, Spp1, Lactb2, Zfp609, Btbd10, Entpd5, Nup107,
Rorb, Tcof1, Zfp395, Arhgef19, Smad6, Ccnd3, Rptn, Nadsyn1, Nop58, Cd80, Pbk, D1Pas1, Flt3, Klk9, Atp6v0b, Stard4, Psma4, Dennd2c, Pde11a, Tnnt1, Vdac1, Sgpp1, Rsf1, Msh6, Aldh16a1,
Pou6f1, Sh3pxd2a, Trim34a, Lpcat3, Usp1, Trak2, Mef2d, Slc43a2, Ndrg4, Hunk, Pphln1, Prss36, Lyn, Map6, Tmem223, Mcoln1, Zfp763, Dcaf12, Dab2ip, Ints10, Neurl3, Ptp4a2, Aqp3, Dcp2, Vpreb1a,
Spaca7b, Prob1, Tspyl3, Gpx4, Slc5a6, Atp6v1a, Tlnrd1, Ttc28, Rad18, Zfp715, Hps1, Acvrl1, Mras, Lingo3, Derl3, Ccser2, Zbtb7c, Ap3s2, Cbr1, Socs2, Ccsap, Kifc2, Tmem216, Mybbp1a, Gria4,
Shd, Ccdc136, Sgk3, Rbm18, Stx1b, Vapb, Dnajc5, Mpc1, Clcn3, Astl, Cep135, Ddah1, Rspry1, Mei4, Palm3, Psat1, Ang, Zfp74, Capn10, Cfap44, 4930444P10Rik, Micos10, Lrrc7, Zfp687, Fam178b,
Ndor1, Cd59b, Ncf2, Ap2a2, Tmem259, Chp2, Ank2, Serpinb6b, Rpn2, Kpnb1, Ate1, Slc49a4, Cnnm2, Il17rc, Pnkp, Commd5, Pex16, Rabggtb, Clcn2, Rpp14, A530084C06Rik, Nipsnap2, Clock, Zfp827, Nfe2l2,
Rnf224, Eef2, Gpr19, Hscb, Pheta1, Asap3, Sbk1, Stk38l, Zfp592, Uspl1, Aldh4a1, Sec23b, Clpx, Ebp, Lama5, Ccs, Zfp553, Mcm3ap, Ephx3, Zfp54, Zfp963, Sde2, Pycr2, Chd2, Gm42420,
Zdhhc9, 1700056E22Rik, Pccb, Psmb2, Hibch, Iqsec1, Lkaaear1, Tmem50a, Tnks2, Pip5k1b, Erbin, Crat, Gm5447, Fbxw10, Asns, Mrpl14, Ddrgk1, Hmgn2, H2bc21, Grhl3, Flnb, Rubcn, Slc6a3, Irx1, Tollip,
Nup214, Kctd4, Mettl21a, Abl1, Hacd2, St14, Gga1, Upp1, Fgd4, Ddx54, Prss16, Lancl2, Rasgrp3, Pot1a, Epo, Anxa1, Snx11, Uaca, Degs1, Prkdc, Odc1, Dixdc1, Mcm7, B4gat1, Myo18a,
Jhy, Tlcd1, E2f7, Samd1, Lyset, Pcdhga9, Cdc23, Cfl1, Zfp729a, Calhm6, Insl3, Mllt11, Kmt2e, Itgb1bp2, Tpr, Foxp4, Fut10, Scrt2, Ca3, Sema3b, Zc3h10, Cfap184, Zfp385a, Nup210, Zfyve19,
Cox4i2, Casp2, Ran, Sox17, Gphn, Rhpn2, Nfe2l1, Lpar5, Hivep2, Smim7, Abhd2, Taldo1, Nudt19, Slc39a1, Myh7b, Crygs, Tmem275, Snx31, Prdm10, Ptdss2, Zfp600, Srek1ip1, Uggt1, Urb2, Rsrc1,
Marchf1, Litaf, Ubqln1, Rhbdd3, Kcnip2, Tomm70a, Pak1, Agps, Gzf1, Pdlim2, Fam168b, Six4, Map3k8, Ddt, Hspb9, N4bp3, Nceh1, Med24, Cyhr1, Gstm7, Hsd17b14, Sh3tc1, Ccnd1, Tada2b, Tapt1,
Ice1, Inpp5f, Eci1, Derpc, Glt1d1, Rtl6, Ilf2, Itpk1, Adamtsl4, Zc3h12a, Hars1, Babam2, Phldb2, Mrpl34, Ccdc92b, Chtf8, Defb3, Fbxl4, Celsr1, Tnip1, Elfn2, Plxdc2, Etl4, Rrp1b, Tbc1d23,
Flywch1, Rnf125, Hoxa9, Znrf3, Aanat, Castor1, Agap3, Plekhg5, Zfp689, Cyp24a1, Dglucy, Cyb5r1, Zfp64, Tbkbp1, Cops4, Macrod1, Mcu, Pnisr, Cnih4, St7, Ubc, Taf5l, Pde5a, Coq10b, Ect2,
Cdca7, Tasor, Pomk, Wdr37, Tmem135, Ano6, Rusc1, Ggt6, Lrrfip1, Dgkz, Gaa, Ppp4r3b, Fam107b, Pitx1, Birc3, Canx, Mylpf, Dcun1d3, Mip, Eif4g1, Clk1, Leo1, Zfp568, Otos, Arid1b,
Pex5l, Aak1, Ctc1, Fem1b, Plac8, Rph3a, Slc45a4, Tnrc6a, Rnd2, Med1, Tmem131, Sil1, Btf3, Fzr1, Arid1a, Kcnab2, Fbxl5, Gm14443, Dock10, Gm9903, Hspbp1, Fgf15, Rasd1, Zc3h7a, Ap5b1,
Cfap210, Tpmt, Ttll12, Lhx1, Ten1, Ccdc62, Ttyh3, Casp8ap2, Ppdpf, Mindy3, Pkdrej, Fancc, Efemp1, Sun2, Hspa4l, Frg2f1, Sdk2, Eif4a3, Spata2l, B4galnt3, Slc43a3, Prps1, Plcxd1, Hsh2d, Gjc1,
Aaas, Prkcb, Rpf1, Eri2, Fbxo15, Asl, Zfyve16, Jpt2, Lpar3, Ppm1d, Oprk1, Rps15a, Gad2, Nup205, Mobp, Ttc5, Foxred1, Larp6, Srd5a3, Manba, Nkx3-1, Tph2, Trp73, Vti1a, Maf,
Thra, Ldha, Tbc1d9b, Paqr6, Shroom2, Map4k4, Nxph1, Armc7, Efna4, Mettl1, Notch1, Elmo3, Csrnp1, Ttc12, Rsph4a, Ubqln4, Gbp7, Prr15l, Cd151, Tprn, Ptbp1, Irak1bp1, Fxyd2, Ctbp2, Cmc1,
Rnaseh2a, Art5, Cds1, Rogdi, Ldhal6b, Clns1a, C8g, Elavl2, Renbp, Fam222a, Pmvk, Pdgfa, Phf3, Lix1l, Sacs, Hps3, Kcnj8, Arel1, Snx1, Rae1, Ankrd9, Rhox13, Angel2, Ank, Pmaip1,
Oas3, Dnajb11, Nipa2, Bcan, Zfp410, Zfp617, Smpd4, Zfp365, Dact3, Smarce1, Slc7a8, Gadd45g, Septin9, Shroom1, Xpo1, Hsp90aa1, Hexb, Tbcc, Pdzd2, Rfc5, Foxj3, Cadps2, Zw10, Lin37, Pam16,
Abr, Cfap45, Atn1, Rbm44, Pacsin2, Trappc10, Mmp2, Noc3l, Dpm3, Rexo5, Cabyr, Cfap126, Rtn4, Clec16a, Parp12, Zfand4, Arhgap22, Lrrc28, Ptch2, Fbln5, Ap2s1, Slc2a1, Sypl1, Mrps31, Gpcpd1,
Ap4m1, Bbs9, Atp4a, Nol6, Ap1s1, Rraga, Zbtb16, Rcc2, Dazap1, Pdcd2, Ccar1, Ankle1, Ccdc68, St13, Tmem126a, Pcdh8, Rab27a, Aebp1, Wdr36, Svip, Afg1l, Akt2, Ccne1, Cd160, Gm9996,
Ilf3, Mrgprg, Gm10188, Zfp319, Abca8b, Slc18a1, Nadk, Creb3l2, Afg3l2, H4c1, Grb10, Zfp672, Ppox, Plppr3, Dst, Rbmx, Vwa3a, Arhgef40, Palld, Dtx2, U2surp, Lhx2, Jph3, Tmem171, Chordc1,
Dvl3, Btg1, Rnpep, Map3k10, Rgs14, Il10ra, Snap91, Parn, Gnpnat1, Pde4d, Zfp324, Add1, Stard10, Alx4, Nrtn, Nudt2, Ints6, Tspan33, Mapkapk3, Atxn2l, Ywhah, Fbxl15, Tbc1d9, Frzb, Alkal1,
Cdk10, Pvr, Zfp217, Dapl1, Cyb5b, Ticam2, Sptb, Rab39a, Zfp644, Mat2b, Epb41, 2410002F23Rik, Rfx5, Mob1b, Ncald, Tma7, Ube2l3, Gal3st4, Elovl7, Rragd, Nup50, Sgk1, Tafa3, Nim1k, Bscl2,
Fkbp3, Septin1, Agrp, Tmem265, Nudt17, Snx21, Klhl34, Ttll10, Oplah, Rexo1, Arrdc3, Kcnk4, Acadsb, Tmem176a, Pclo, Rnf40, Ccdc51, Cptp, Dut, Stxbp5l, Dok5, Dlg1, Dlg3, Oaf, Tk1,
Nek8, Nptxr, Tnnt2, Vsx2, Keap1, Ankrd34a, Pak5, Nup62cl, Ovol2, Scnn1a, Cimap1d, Sh3bgrl3, Ube2q2, Slc15a1, Gstt2, Cox8c, Gpc5, St6galnac4, Ppp2cb, Pkd2, Ccn3, Plcb4, Slc1a5, Rcor3, Kcnma1,
Usp35, Hmox2, Borcs6, G3bp2, Clcnka, Rflna, Idnk, Wscd1, Rbm26, Mettl26, Bmp8a, Lrrc9, Rbpms2, Gale, Gpr137c, Cox7c, Dpy19l3, Nktr, Brd9, Sema4d, Blmh, Ptpn23, Mroh2a, Jak3, Fam110c,
Aff1, Kcnip3, Spindoc, H2ac22, Pafah1b3, Zc3hav1l, Kifc3, Camk2a, Nradd, Nme2, Zbtb20, Sspo, Lin9, Zfp995, Gstm1, Camk2n1, Wdr89, Zfp710, Kirrel2, Cenpk, Gdf9, Rcn1, Rgs9bp, Gnpda1, Tmem102,
Ppp2r2c, Misp3, Foxn3, Shcbp1l, Jup, Myo10, Mpp7, Tep1, Thumpd3, Tnpo2, Zfp248, Setdb2, Rnps1, Hccs, Zfp280b, Gm14401, Minar1, Orai3, Ssr3, Smad1, Stx12, Zbtb37, Got1, Gpatch11, Pabpc4,
Sgms1, Kazn, Tmed7, Esrp2, Pls1, Clk4, Eogt, Rassf9, Sap30l, Gmppb, Lrrc41, Pkp4, Agfg2, Gcnt2, Nupr2, Vim, Ackr3

Transcription factor: Tfcp2l1 (transcription factor CP2-like 1)
